GO term: detoxification of copper ion
Species: Gallus gallus
Database: Gene Ontology annotations
Description: Any process that reduces or removes the toxicity of copper ion. These include transport of copper away from sensitive areas and to compartments or complexes whose purpose is sequestration of copper ion.
Identifier: GO:0010273
Parent terms: is a detoxification of inorganic compound; part of stress response to copper ion
Child terms with annotated genes: cellular detoxification of copper ion (1)
Aspect: biological process
Evidence codes: IBA biological aspect of ancestor; IEA electronic annotation

Genes annotated directly (3):
- MT4 (metallothionein 4): involved in, IBA
- MT3 (metallothionein 3): involved in, IBA
- PARK7 (Parkinsonism associated deglycase): involved in, IEA

Further genes annotated to more specific terms (1):
ATP7B
